Transcription factor: IRF6 (interferon regulatory factor 6)
Species: Homo sapiens
Database: ChEA3 tissue library, muscle
Content: genes co-expressed with the factor in samples of this tissue

Co-expressed genes (300):
PRSS8, NECTIN4, CDH1, COL17A1, SPINT1, GRHL2, GPR87, ESRP1, SLITRK6, KANK4, MAL2, CLDN4, OVOL1, KDF1, RAB25, WNT6, IGFL2, SOWAHB, GALNT3, SLCO2A1, KRT23, KRT6A, CLDN7, SERPINB5, NKD1,
PKP3, KRT17, GJB6, SFN, RBBP8NL, DKK2, RP11-119J18.1, AP000304.12, LEMD1, GARIN4, TINCR, KRT16, SACK1B, ANXA8, TMPRSS11E, EPS8L1, KRT84, NOL4L, GRPR, TJP3, CDC42BPG, CCDC33, KRT6C, ST14, SERPINB13,
PABPC4L, CDS1, SPINK5, LGALS9C, TENM3, CRYBG2, DSG3, GJB3, KRT6B, DUOXA1, SPINK6, CRB3, PROK1, TMEM215, AGPAT4, CTPS2, AQP1, ODAPH, DSC1, GJB2, NLRP2, PLEKHG4B, FAT2, PRLR, ZBED2,
RGS1, KRT14, RP11-779O18.2, TACSTD2, ROBO2, RARB, DSC2, OLFM3, GJB5, SNCAIP, BICDL2, CELSR1, DSG1, MYO5B, BAIAP2L1, CDX1, RP11-1280N14.3, ARHGEF19, LEF1, ANXA8L1, DCP1A, TMEM139, RP11-605P22.1, EGR2, MAP3K1,
SERPINB3, RP11-350D17.3, ALDH3B2, ZNF518A, RP11-15H20.8, SOX5, GRM8, RHOV, USP6NL, RCAN3, TBC1D26, RNF43, BCL11A, TMEM238L, INAVA, EPCAM, CYP4F30P, S100A14, SERINC5, PGCKA1, LGALS9B, ATG9B, TRIM17, CLDN6, VGLL1,
KDM5B, SPINK7, ZNF154, ASXL3, ABCB1, CGN, SMPDL3B, DSP, SMAD7, LINGO2, SEMA4G, STRA6, ST7, GLCCI1, GAN, MC1R, ENPP7P1, KHDRBS2, SMIM10L2A, STRIP1, RP11-392E22.5, ELF3, TMEM125, ARAP2, PDXDC1,
GUCY1A1, CSPG4P5, LAMP5, CHFR, IMPA1P1, RP11-6B6.3, CSPG4P10, CFAP144, SMIM10L2B, DLG3, RASGRP1, CXADR, LY6L, HSD3B1, CBLC, AC090774.2, RP11-353N4.5, CLDN34, ZNF550, TSC22D2, HCG22, TRPV6, CSNK1A1, NSUN7, ATP2C2,
MGAM2, FUT4, DSG2, RP11-303G3.6, AC055876.1, ARHGEF5, GRHL3, TCL1B, PRKCZ, F11R, PKD1L3, PTK7, DRC11, RP11-848G14.2, GJB4, CHN2, OCLN, ZNF761, CHRM1, TFAP2B, RP11-497H16.7, SLC45A4, SIGLEC6, AP1G2, OOSP1,
MPZL2, IVNS1ABP, UBE2Q2P16, IGKJ1, SULT1A2, AKAP17BP, AC213203.1, FAM91A3P, PPP1R2P6, RNF186, ZNRF2P2, RP11-182J1.14, SCAMP1, MUC16, ARL5B, RP11-553K23.2, PGA4, GPX5, UGT1A6, NR2E3, AP1M2, CEP164P1, AC004381.8, C3orf36, RP11-77K12.5,
PCDHA10, IL36RN, OR5H5P, GRB7, KCTD10P1, CTD-2666L21.1, ENPP7P3, KRTAP5-2, CYP2G1P, TPD52, RHOF, WNT10A, RP11-69H7.2, MAGEB17, RP11-344E13.1, TAOK1, LMNTD2, ZNF512, MINAR1, SPRR3, C11orf97, RP4-665N4.4, CLEC20A, ERVMER34-1, BAHD1,
GLUD2, AF011889.5, RNASE7, CXCL14, SESN3, AGAP7P, RP1-37E16.12, CCDC181, C3orf85, SLC6A21P, RP11-342M1.6, PRSS2, TRIM29, RP11-403I13.4, FKBP4, PDZK1P1, SLX1B, C3orf86P, OR7E91P, MSX2, ZNF702P, PHKG2, GUCY2C, NSD3, RNASE3,
FDCSP, ANTXRLP1, CPLX3, CAMSAP3, RP11-403I13.9, RP11-763B22.3, LMAN1L, FGF11, BMF, RNASE2, ANTXRL, AC025263.3, VGLL4, RP11-697N18.3, TMEM247, RP11-322N21.2, SUGT1P3, FCGR1A, VTN, REG3A, CEACAM20, CYP4F2, AC090958.5, YTHDF3, IGKJ2
